oligosaccharyl transferase activity
Mus musculus, Gene Ontology annotations

Catalysis of the transfer of a oligosaccharyl group to an acceptor molecule, typically another carbohydrate or a lipid.

Identifier: GO:0004576
Synonyms: oligosaccharide transferase activity
Parent terms: is a hexosyltransferase activity
Child terms with annotated genes: dolichyl-diphosphooligosaccharide-protein glycotransferase activity (2)
Aspect: molecular function
Evidence codes: IEA electronic annotation; NAS non-traceable author statement

Genes annotated directly (2):
- Stt3a (STT3, subunit of the oligosaccharyltransferase complex, homolog A (S. cerevisiae)): enables, IEA
- Stt3b (STT3, subunit of the oligosaccharyltransferase complex, homolog B (S. cerevisiae)): enables, IEA

Complexes and other annotated entities (3):
- Oligosaccharyltransferase complex A: enables, NAS PMID:31831667
- Oligosaccharyltransferase complex B, MAGT1 variant: enables, NAS PMID:31831667
- Oligosaccharyltransferase complex B, TUSC3 variant: enables, NAS PMID:31831667
